GeDiPNet 2023
Organism: Homo sapiens
Source: Enrichr
Each entry lists genes associated with a disease.

Parotitis: AFG3L2, TUBB6, CXCR4, BTNL2, HLA-DRB1
Morning Glory Anomaly: TMEM237, OPA1, PAX6, DNM1L, PAX2
Paroxysmal Nonkinesigenic Dyskinesia: PRRT2, PNKD, SLC2A1, SCN8A, ST3GAL5
Paroxysmal Ventricular Fibrillation: RYR2, DPP6, KCNQ1, KCNE5, CACNA1C, SCN5A
Coronary Stenosis: HRH2, ABCA1, NPPA, MLXIPL, ELN, PRKCE, DYRK1B, MYH7
Partial Atrioventricular Canal Defect: GJA1, TRAF7, NR2F2, GATA6, CRELD1, GATA4
Ileus: WT1, SLC6A8, EFEMP2, CAVIN1, EWSR1, SOX10, FOXP3, FBLN5
Hypertrophic Subaortic Stenosis: MYBPC3, TNNT2, MYL2, TPM1, TNNI3, MYH6, MYH7
Goldenhar Syndrome: FRMD4A, SHROOM3, ARID3B, PARD3B, MYT1, NID2, AGAP1
Patchy Palmoplantar Keratoderma: DSP, GJB3, GJA1, KDSR, GJB4
Psychosexual Disorders: CYP17A1, GRIA3, GRIA1, CYP2D6, PRL, GRIK2
Pemphigus Vulgaris: NOTCH4, CYP21A2, WHR1, TSBP1-AS1, HCP5, C3, HLA-DRB1
C3 Glomerulopathy: DGKE, CFI, CFH, CFHR2, CD46, CFB, C3
Myxopapillary Ependymoma: RAB3A, RTBDN, GDNF, BCL7C, ZNF668, EPHB2
Pitt-Rogers-Danks Syndrome: LETM1, CPLX1, WTRS, CTBP1, NSD2, WHCR, MSX1, FGFRL1
Periodic Paralysis: ABCB6, CACNA1S, SLC4A1, KCNJ18, TBC1D24, SCN4A, FAH, KCNJ2
Tracheoesophageal Fistula: BRIP1, MYCN, BRCA2, FANCC, PALB2
Welander Distal Myopathy: C2orf42, TIA1, TTN, SQSTM1, MYH7
Rectal Carcinoma: NRAS, CDKN1B, MUC2, APC, IQCM, TYMS, EGFR, MCC
Cerebral Artery Atherosclerosis: ABCG8, PCSK9, LDLRAP1, ABCG5, LDLR, APOB
Renal Tubular Necrosis: POMC, PPARA, FABP1, SOD2, SLC22A12
Microcolon: LMNA, GUCY2C, LMOD1, SOX10, MYH11, ZMPSTE24, MYLK, ACTG2
Pharyngitis: CXCR4, GFI1, SRP54, TCIRG1, ELANE
Eating Disorders: FXR1, ATP8A2, RASGRF2, SOX2-OT, FLNB, ABCG1, UTS2
Pigmentation Disorders: COLEC11, MASP1, KRT14, MITF, MPV17
Coronary Restenosis: ADIPOQ, ACE, MMP3, MTHFR, TNF
Pilomatrixoma: APC, CTNNB1, KEAP1, DICER1, OVOL2, OVOL1, MUTYH
Exudative Vitreoretinopathy: FZD4, ABCA4, CTNNB1, ZNF408, LRP5, PRSS23, TSPAN12, RCBTB1
Vestibular Diseases: GSTZ1, SRRM4, NOS3, GSTP1, ESPN, ATP1A1, OC90
Thyroid Hormone Resistance: TRHR, THRB, TRIO, THRA, TSHR
Pituitary Neoplasms: CDKN1B, AIP, PRL, AGTR1, IGF1, DRD2, MEN1, GH1
Pituitary Carcinoma: CDKN1B, PRL, AGTR1, IGF1, DRD2, PMS2, GH1
Choriocarcinoma: STK11, KIT, BCL10, FGFR3, TP53
Papillary Cystadenoma Of The Epididymis: CREBBP, CCND1, EP300, HNF4A, VHL, HNF1B
Microcephaly With Chorioretinopathy: PLK4, KIF11, TUBGCP6, TUBGCP4, TP53BP1
Polycythemia Vera: IFNA2, HBB, HBA1, TET2, MPL, SH2B3, JAK1, JAK2
Ectopic Anterior Pituitary Gland: SOX3, PROP1, POU1F1, LHX4, HESX1, OTX2, GLI2
Polymyositis: IL1A, IL1B, CYP27B1, IL6, PTPN22, TNF, HCP5
Polymyositis Ossificans: IL1A, IL1B, CYP27B1, IL6, TNF
Nonorganic Sleep Wake Cycle Disorders: AANAT, BHLHE40, CRY1, RORC, NFIL3
